Organism: Homo sapiens
Source: Harmonizome dataset Reactome Pathways 2024
Set type: pathway
Association: protein-pathway associations from curated pathways
Measurement: association by literature curation

Genes (88):
PPFIA4, GRIN2B, SYT2, GRM1, PPFIBP1, HOMER2, PPFIA2, DLG4, IL1RAPL2, GRIN2D, DLG3, GRIA4, IL1RAPL1, SHANK1, PPFIBP2, SLITRK5, FLOT1, SLITRK3, LRRTM2, LRRTM1, SLITRK2, LIN7C, NLGN2, SHANK3, NRXN2,
DLG2, LRFN3, NLGN4Y, SHARPIN, APBA1, PPFIA3, SYT1, DLGAP4, SYT7, LRRTM3, LRFN2, SHANK2, GRIN1, EPB41, SIPA1L1, LRRTM4, IL1RAP, LIN7A, HOMER1, DBNL, RTN3, APBA2, EPB41L2, CASK, GRIN2C,
GRM5, GRIN2A, DLGAP2, SYT9, NLGN1, EPB41L1, FLOT2, APBA3, DLG1, SLITRK6, SLITRK1, LIN7B, DLGAP1, PTPRS, HOMER3, NRXN1, PPFIA1, LRFN4, EPB41L3, LRRC4B, DLGAP3, LRFN1, BEGAIN, NLGN4X, GRIA1,
EPB41L5, SLITRK4, STXBP1, NLGN3, PTPRD, SYT10, STX1A, NTRK3, PDLIM5, SYT12, PTPRF, GRIA3, NRXN3

Gene set: Protein-protein interactions at synapses
Link: https://reactome.org/PathwayBrowser/#/R-HSA-6794362
